Gene list: Kidney-endothelial cell
Species: Homo sapiens
Database: Harmonizome dataset Tabula Sapiens Gene-Cell Associations
Description: endothelial cell from kidney associated with CL_0000115 (Tabula Sapiens)
Set type: cell type
Association: gene-cell type associations by differential expression of gene across cell types
Measurement: gene expression by RNA-seq

Genes (100):
KCNJ1, CRHBP, SLC12A1, SLC26A7, SLC4A9, SLC12A3, PAPPA2, EHD3, CALB1, AQP6, SCN2A, UMOD, EMCN, ERVFRD-1, ESM1, LTK, HECW2, SOST, SYNE1, PLAT, ZNF716, EPAS1, RHBG, KDR, CLCNKB,
TMEM213, CCL23, PTPRB, FCN3, COL4A3, IL13RA2, NHERF2, ATP6V1G3, ATP6V0A4, IL33R, TMEM52B, BSND, GJA8, SEMA6A, TEK, NRG3, CLCNKA, CLNK, ADGRF5, APP, TMEM204, EFNB1, CASKIN2, RARB, ROBO4,
HOXB3, SLCO2A1, SSUH2, GIMAP8, PODXL, CYP26B1, FXYD4, TIMP3, HYAL2, SLC16A5, SEC14L1, ATP6V1C2, TMEM72, PKHD1L1, FOXI1, LDB2, GJA5, IL6ST, ANKS1A, VGF, SHROOM4, HOXB5, CD109, LAMB4, USP50,
LMO2, GBP4, CLCN5, MIER2, STARD8, MUC20, ARAP3, CA12, WNK4, ADCY1, PTGER3, ATP6V0D2, EXOC3L2, TAL1, TSPAN7, EMID1, ZNF559-ZNF177, EGFL7, F8, TGFBR2, ZNF765, CEACAM1, PCDH12, NOTCH4, FAM9C
